Relations of Homo sapiens MYL12A in curated interaction databases, through Pathway Commons

MYL12A interacts with ACE2 (BioGRID) [PMID 36057605]; ACTB (IntAct/BioGRID) [PMID 15047060, 31536960]; ACTC1 (BioGRID) [PMID 30890647]; ADRM1 (BioGRID) [PMID 35831314]; AHCYL1 (BioGRID) [PMID 35831314]; ANLN (IntAct/BioGRID) [PMID 26496610]; ANXA1 (IntAct) [PMID 15047060]; ANXA2 (IntAct) [PMID 15047060]; ANXA6 (IntAct) [PMID 15047060]; ATP5F1A (IntAct) [PMID 15047060]; ATP5F1B (BioGRID) [PMID 31536960]; ATP5F1C (BioGRID) [PMID 31536960]; ATP6V1A (BioGRID) [PMID 31536960]; BAP1 (BioGRID) [PMID 35446349]; BIRC3 (BioGRID) [PMID 30948266]; BMI1 (IntAct) [PMID 34316702]; BRCA1 (BioGRID) [PMID 22990118]; CALR (BioGRID) [PMID 31536960]; CANX (BioGRID) [PMID 31536960]; CAP1 (BioGRID) [PMID 22939629]; CAPZA2 (IntAct/BioGRID) [PMID 26496610]; CBL (BioGRID) [PMID 36470425]; CD4 (IntAct/BioGRID) [PMID 15047060]; CDC42BPA (IntAct) [PMID 11283256]; CDC73 (BioGRID) [PMID 22863883].
MYL12A interacts with CDK7 (BioGRID) [PMID 36042349]; CDK9 (BioGRID) [PMID 26209609]; CDKN2A (IntAct/BioGRID) [PMID 17955473]; CFTR (IntAct/BioGRID) [PMID 26618866, 29924966, 36012204]; CHUK (IntAct/BioGRID) [PMID 14743216, 22863883]; CIT (IntAct) [PMID 21457715]; COG3 (BioGRID) [PMID 22863883]; COX4I1 (BioGRID) [PMID 31536960]; COX7A2 (BioGRID) [PMID 31536960]; COX7A2L (BioGRID) [PMID 31536960]; COX7C (BioGRID) [PMID 31536960]; CUL3 (BioGRID) [PMID 35563538]; CYC1 (BioGRID) [PMID 31536960]; CYLD (BioGRID) [PMID 27591049]; DDX39A (BioGRID) [PMID 32393512]; DDX3X (IntAct) [PMID 15047060]; DDX5 (IntAct) [PMID 15047060]; DHRS2 (IntAct) [PMID 15047060]; DNM1L (IntAct/BioGRID) [PMID 29128334]; DOT1L (BioGRID) [PMID 35850772]; DPF2 (BioGRID) [PMID 28533407]; DYRK1A (BioGRID) [PMID 30979931]; ECT2 (BioGRID) [PMID 22990118]; EEF1B2 (IntAct) [PMID 15047060]; EFTUD2 (BioGRID) [PMID 28515276].
MYL12A interacts with EIF1B (IntAct/BioGRID) [PMID 17353931]; EIF3B (IntAct) [PMID 15047060]; EIF3C (IntAct) [PMID 15047060]; EIF3D (IntAct) [PMID 15047060]; EIF3E (IntAct) [PMID 15047060]; EIF3I (IntAct) [PMID 15047060]; EIF3K (IntAct) [PMID 15047060]; EIF3M (IntAct) [PMID 15047060]; EIF4A2 (IntAct) [PMID 15047060]; ENO1 (IntAct) [PMID 15047060]; ESR1 (IntAct/BioGRID) [PMID 31527615]; ESR2 (IntAct/BioGRID) [PMID 21951318]; EZH2 (BioGRID) [PMID 36517590]; FARSB (IntAct) [PMID 15047060]; FAS (BioGRID) [PMID 34917906]; FBP1 (BioGRID) [PMID 32041737]; FBXW7 (BioGRID) [PMID 33658012]; FGD5 (BioGRID) [PMID 33762435]; FHIP1B (IntAct) [PMID 34882091]; FLII (BioGRID) [PMID 35271311]; FOS (IntAct/BioGRID) [PMID 35140242]; GAPDH (IntAct) [PMID 15047060]; GLS (BioGRID) [PMID 22863883]; GNAI2 (IntAct) [PMID 15047060]; GNS (BioGRID) [PMID 35831314].
MYL12A interacts with GOLGA2 (IntAct/BioGRID) [PMID 29568061]; GOLGA4 (BioGRID) [PMID 35831314]; GRB2 (IntAct/BioGRID) [PMID 12577067, 24189400]; GSK3A (IntAct/BioGRID) [PMID 30824926]; H2BC10 (IntAct) [PMID 15047060]; H2BC4 (IntAct) [PMID 15047060]; H2BC6 (IntAct) [PMID 15047060]; H2BC7 (IntAct) [PMID 15047060]; H2BC8 (IntAct) [PMID 15047060]; HADHA (BioGRID) [PMID 31536960]; HADHB (BioGRID) [PMID 31536960]; HERC1 (BioGRID) [PMID 22863883]; HEXIM1 (BioGRID) [PMID 29845934]; HLA-A (IntAct) [PMID 34591642]; HNRNPA1 (IntAct/BioGRID) [PMID 15047060, 25324306]; HNRNPA2B1 (IntAct) [PMID 15047060]; HNRNPD (IntAct) [PMID 15047060]; HNRNPH1 (IntAct) [PMID 15047060]; HSD17B10 (IntAct/BioGRID) [PMID 29128334]; HSP90AA1 (IntAct) [PMID 15047060]; HSP90AB1 (IntAct) [PMID 15047060]; HSP90B1 (BioGRID) [PMID 31536960]; HSPA1A (BioGRID) [PMID 35831314]; HSPA1B (BioGRID) [PMID 35831314]; HSPA5 (BioGRID) [PMID 36042349].
MYL12A interacts with HSPA7 (BioGRID) [PMID 35831314]; HSPA8 (IntAct) [PMID 15047060]; HSPA9 (BioGRID) [PMID 35831314]; HSPB1 (IntAct/BioGRID) [PMID 25277244]; HSPD1 (IntAct) [PMID 15047060]; HSPH1 (BioGRID) [PMID 35831314]; HYPK (BioGRID) [PMID 22939629]; IGBP1 (BioGRID) [PMID 22939629]; IKBKE (IntAct) [PMID 14743216, 17353931]; IKBKG (IntAct) [PMID 14743216]; IL11RA (IntAct) [PMID 21457715]; IPO4 (BioGRID) [PMID 35271311]; ISG15 (BioGRID) [PMID 33024031]; ITGA4 (BioGRID) [PMID 22623428]; JUN (IntAct) [PMID 25609649]; KBTBD4 (BioGRID) [PMID 33417871]; KCTD15 (BioGRID) [PMID 29665387]; KIF2C (BioGRID) [PMID 35271311]; KIF5B (BioGRID) [PMID 35831314]; KLC1 (BioGRID) [PMID 35831314]; KLF16 (IntAct/BioGRID) [PMID 35140242]; KPNB1 (IntAct) [PMID 15047060]; LARP7 (BioGRID) [PMID 26725010, 29845934]; LCK (IntAct) [PMID 15047060]; LIG4 (BioGRID) [PMID 22990118].
MYL12A interacts with LIN37 (IntAct) [PMID 17531812]; LIN9 (IntAct) [PMID 17531812]; LOXL2 (BioGRID) [PMID 31409639]; LRPPRC (IntAct/BioGRID) [PMID 15047060, 35831314]; LRRFIP1 (BioGRID) [PMID 35271311]; LRRFIP2 (BioGRID) [PMID 35271311]; MAP3K3 (IntAct) [PMID 14743216]; MAPT (IntAct) [PMID 35063084]; MCC (IntAct) [PMID 17353931]; MCM2 (BioGRID) [PMID 25963833]; MDC1 (BioGRID) [PMID 22990118]; MEPCE (BioGRID) [PMID 29845934]; MME (IntAct) [PMID 15047060]; MRPS21 (BioGRID) [PMID 22939629]; MT-CO2 (BioGRID) [PMID 31536960]; MYC (BioGRID) [PMID 36424410]; MYH10 (BioGRID) [PMID 35271311]; MYH14 (BioGRID) [PMID 22863883, 35271311]; MYH9 (IntAct/BioGRID) [PMID 22863883, 26496610, 35271311, 35831314]; MYL1 (BioGRID) [PMID 35271311]; MYL6 (IntAct/BioGRID) [PMID 15047060, 22863883, 35271311, 35831314]; MYL6B (BioGRID) [PMID 35271311]; MYL9 (BioGRID) [PMID 22863883, 35271311]; MYLK (IntAct) [PMID 21457715]; MYO18A (IntAct/BioGRID) [PMID 26496610, 35271311].
MYL12A interacts with MYO19 (IntAct/BioGRID) [PMID 26496610]; NCL (IntAct) [PMID 15047060]; NDUFA9 (BioGRID) [PMID 31536960]; NDUFB4 (BioGRID) [PMID 22939629]; NDUFB9 (BioGRID) [PMID 31536960]; NDUFS1 (BioGRID) [PMID 31536960]; NDUFS2 (BioGRID) [PMID 31536960]; NDUFS3 (BioGRID) [PMID 31536960]; NDUFS5 (BioGRID) [PMID 31536960]; NDUFS8 (BioGRID) [PMID 31536960]; NDUFV1 (BioGRID) [PMID 31536960]; NEK4 (IntAct/BioGRID) [PMID 25798074]; NIPSNAP1 (BioGRID) [PMID 31536960]; NKX2-1 (BioGRID) [PMID 28192407]; NPM1 (IntAct) [PMID 15047060]; NUDCD2 (BioGRID) [PMID 32665550]; NUPR1 (BioGRID) [PMID 32780723]; OCRL (IntAct) [PMID 25107275]; PARK7 (IntAct/BioGRID) [PMID 29128334]; PAXIP1 (BioGRID) [PMID 22990118]; PDHA1 (BioGRID) [PMID 31536960]; PDHB (BioGRID) [PMID 31536960]; PDLIM7 (IntAct/BioGRID) [PMID 26496610]; PHB1 (IntAct/BioGRID) [PMID 15047060, 31536960]; PHB2 (BioGRID) [PMID 31536960].
MYL12A interacts with PIAS1 (BioGRID) [PMID 34537242]; PIH1D1 (BioGRID) [PMID 28515276]; PPP2CB (BioGRID) [PMID 35831314]; PRKAB1 (IntAct) [PMID 17353931]; PRKAR2A (BioGRID) [PMID 35831314]; PRKN (IntAct/BioGRID) [PMID 24244333, 25959826]; PSMB7 (BioGRID) [PMID 35831314]; PSMC2 (BioGRID) [PMID 35831314]; PTBP3 (IntAct) [PMID 22575643]; PTEN (BioGRID) [PMID 26561776]; PURA (BioGRID) [PMID 35831314]; RABL6 (BioGRID) [PMID 22863883]; RACK1 (IntAct) [PMID 15047060]; RAD18 (BioGRID) [PMID 31076518]; RAF1 (BioGRID) [PMID 36244648]; RAN (IntAct) [PMID 15047060]; RECQL4 (BioGRID) [PMID 29229926]; RIPK3 (IntAct) [PMID 14743216]; RNF123 (BioGRID) [PMID 29676528]; RNH1 (BioGRID) [PMID 35831314]; RPL11 (IntAct) [PMID 15047060]; RPL13 (BioGRID) [PMID 22939629]; RPL18 (IntAct/BioGRID) [PMID 15047060, 22939629]; RPL22 (IntAct) [PMID 15047060]; RPL7 (IntAct) [PMID 15047060].
MYL12A interacts with RPL7A (IntAct) [PMID 15047060]; RPLP0 (IntAct) [PMID 15047060]; RPLP1 (IntAct) [PMID 15047060]; RPS10 (IntAct) [PMID 15047060]; RPS12 (IntAct) [PMID 15047060]; RPS13 (IntAct) [PMID 15047060]; RPS18 (IntAct) [PMID 15047060]; RPS19 (IntAct) [PMID 15047060]; RPS24 (IntAct) [PMID 15047060]; RPS3A (IntAct) [PMID 15047060]; RPS4X (IntAct) [PMID 15047060]; RPS7 (IntAct) [PMID 15047060]; RPS8 (IntAct) [PMID 15047060]; RPS9 (IntAct) [PMID 15047060]; RPSA (IntAct) [PMID 15047060]; RSF1 (BioGRID) [PMID 35271311]; RUFY1 (BioGRID) [PMID 36282215]; S100A4 (BioGRID) [PMID 33961781]; SDHA (IntAct/BioGRID) [PMID 29128334]; SENP2 (BioGRID) [PMID 29969578]; SLC25A3 (BioGRID) [PMID 22939629]; SMC4 (BioGRID) [PMID 35831314]; SNRNP70 (BioGRID) [PMID 29802200]; SP1 (BioGRID) [PMID 22266860]; SPRTN (BioGRID) [PMID 33567341].
MYL12A interacts with SRSF10 (BioGRID) [PMID 34316707]; SSRP1 (IntAct) [PMID 15047060]; STIP1 (BioGRID) [PMID 33239621]; SUV39H2 (IntAct/BioGRID) [PMID 23455924]; SVIL (BioGRID) [PMID 12202484]; SYNCRIP (BioGRID) [PMID 22939629]; TAF6 (BioGRID) [PMID 35831314]; TET2 (BioGRID) [PMID 29735542]; TFCP2 (BioGRID) [PMID 31501420]; TNF (BioGRID) [PMID 27545878]; TNFRSF1A (IntAct) [PMID 14743216]; TNIK (IntAct) [PMID 17353931]; TNPO1 (IntAct) [PMID 15047060]; TOMM22 (BioGRID) [PMID 31536960]; TOMM40 (BioGRID) [PMID 31536960]; TOMM70 (IntAct) [PMID 32838362]; TP53BP1 (BioGRID) [PMID 22990118]; TP63 (IntAct) [PMID 20085233]; TRAF6 (IntAct) [PMID 17353931]; TRIM26 (BioGRID) [PMID 33869196]; TRIM28 (BioGRID) [PMID 29955894]; TRIM31 (BioGRID) [PMID 34650049]; TRIM37 (BioGRID) [PMID 33194618]; TRIM67 (BioGRID) [PMID 36215168]; TUBA1A (IntAct) [PMID 15047060].
MYL12A interacts with TUBB (IntAct) [PMID 15047060]; UBB (IntAct) [PMID 15047060]; UQCRB (BioGRID) [PMID 22939629]; UQCRC1 (BioGRID) [PMID 31536960]; UQCRC2 (BioGRID) [PMID 31536960]; VDAC1 (IntAct/BioGRID) [PMID 15047060, 29128334, 31536960]; VDAC2 (IntAct/BioGRID) [PMID 15047060, 31536960]; VDAC3 (IntAct/BioGRID) [PMID 15047060, 31536960]; VHL (IntAct/BioGRID) [PMID 17353931]; VIM (IntAct/BioGRID) [PMID 15047060, 35831314]; VIRMA (BioGRID) [PMID 29507755]; VTA1 (BioGRID) [PMID 35831314]; WDR5 (BioGRID) [PMID 33022573]; WDR77 (BioGRID) [PMID 28977470]; WIPF1 (BioGRID) [PMID 35831314]; YAP1 (BioGRID) [PMID 31501420]; YBX1 (IntAct) [PMID 15047060]; YWHAZ (IntAct) [PMID 20618440]; ZNF746 (BioGRID) [PMID 25315684]; ZRANB1 (BioGRID) [PMID 35944360].
MYL12A is in a complex with ACTA2 (CORUM) [PMID 16606694]; MYH9 (CORUM) [PMID 16606694]; MYL6 (CORUM) [PMID 16606694]; WAS (CORUM) [PMID 16606694]; WIPF1 (CORUM) [PMID 16606694].